GO term: pyrimidine nucleoside catabolic process
Species: Schizosaccharomyces pombe
Database: Gene Ontology annotations
Description: The chemical reactions and pathways resulting in the breakdown of one of a family of organic molecules consisting of a pyrimidine base covalently bonded to a sugar ribose (a ribonucleoside) or deoxyribose (a deoxyribonucleoside).
Identifier: GO:0046135
Synonyms: pyrimidine nucleoside breakdown; pyrimidine nucleoside catabolism; pyrimidine nucleoside degradation
Parent terms: is a pyrimidine nucleoside metabolic process; is a nucleoside catabolic process; is a pyrimidine-containing compound catabolic process
Child terms with annotated genes: pyrimidine deoxyribonucleoside catabolic process (1); pyrimidine ribonucleoside catabolic process (4)
Aspect: biological process
Evidence codes: ISO sequence orthology

Genes annotated directly (2):
- urh2 (uridine ribohydrolase): involved in, ISO
- urh1 (uridine ribohydrolase): involved in, ISO

Further genes annotated to more specific terms (2):
cdd1 SPOM_SPBC800.11
